# Cytotoxic_T-lymphocyte (part 1 of 2)

Organism: Homo sapiens
Source: Enrichr library Jensen TISSUES
Set type: genes or proteins expressed in a tissue or cell type
Resource: http://tissues.jensenlab.org/

Genes (5212):
61E3, A1CF, A6NFM0, AACS, AADAT, AAK1, AAMP, AARS1, AARS2, AASDHPPT, AATF, ABCA13, ABCA5, ABCA7, ABCB1, ABCB7, ABCB9, ABCC1, ABCC10, ABCD3, ABCD4, ABCE1, ABCF1, ABHD1, ABHD14B,
ABHD17A, ABHD18, ABHD3, ABI1, ABI3BP, ABITRAM, ABL1, ABLIM1, ABRACL, ABTB1, AC115618, ACAA1, ACAA2, ACAD8, ACAD9, ACADS, ACADVL, ACAP1, ACAP2, ACAT1, ACAT2, ACBD3, ACIN1, ACLY, ACOT8,
ACP1, ACSL5, ACTA2, ACTN1, ACTR10, ACTR1A, ACTR1B, ACTR2, ACTR3, ACTR5, ACTR6, ACYP2, ADA, ADA2, ADAM10, ADAM17, ADAM32, ADAM8, ADAMTS15, ADAMTS18, ADAMTS19, ADAMTS3, ADAMTSL3, ADAMTSL4, ADAR,
ADAT1, ADCK5, ADCY3, ADCY4, ADCY5, ADCY7, ADD1, ADD3, ADGRE5, ADGRG1, ADH4, ADH5, ADI1, ADIPOR1, ADIPOR2, ADK, ADNP, ADNP2, ADO, ADORA2A, ADPGK, ADPRM, ADRA2C, ADRB2, ADRM1,
ADSL, ADSS2, AEBP1, AEBP2, AFF1, AFF4, AFG2A, AFTPH, AGA, AGAP3, AGL, AGO2, AGPAT1, AGPAT3, AGPAT5, AGR3, AGTPBP1, AGXT2, AHCTF1, AHCY, AHCYL1, AHNAK, AHSA1, AHSA2P, AIDA,
AIG1, AIMP1, AIP, AK1, AK2, AK5, AK7, AKAP1, AKAP10, AKAP11, AKAP13, AKAP17A, AKAP8, AKAP8L, AKIP1, AKIRIN1, AKIRIN2, AKNA, AKR1A1, AKR1B1, AKR1E2, AKR7A2, AKT1, AKT3, AKTIP,
ALAS1, ALDH18A1, ALDH3A2, ALDH9A1, ALDOC, ALG13, ALG5, ALG6, ALK, ALKBH1, ALKBH5, ALOX5AP, ALS2CL, AMD1, AMIGO2, AMMECR1, AMN, AMPD2, AMT, AMY1A, AMY2A, AMY2B, AMZ2, ANAPC1, ANAPC11,
ANAPC13, ANAPC15, ANAPC2, ANAPC5, ANAPC7, ANGEL1, ANKAR, ANKHD1, ANKLE2, ANKMY2, ANKRA2, ANKRD10, ANKRD11, ANKRD12, ANKRD13C, ANKRD16, ANKRD17, ANKRD20A1, ANKRD24, ANKRD27, ANKRD30B, ANKRD31, ANKRD35, ANKRD36BP1, ANKRD42,
ANKRD49, ANKS1A, ANKZF1, ANO8, ANP32A, ANP32B, ANP32E, ANXA1, ANXA11, ANXA5, ANXA6, ANXA7, AOAH, AP1B1, AP1G2, AP1S3, AP2A1, AP2B1, AP2M1, AP2S1, AP3B1, AP3D1, AP3S1, AP4B1, AP5M1,
APBA2, APBB1, APBB1IP, APC2, APEH, APEX1, API5, APMAP, APOBEC3F, APOBEC3G, APOL1, APOL2, APOL3, APPBP2, APRT, AQP3, AQR, ARAP1, ARAP2, ARB2A, ARCN1, AREL1, ARF1, ARF3, ARF4,
ARF5, ARFGAP1, ARFGAP3, ARFGEF1, ARFGEF2, ARFGEF3, ARFIP2, ARFRP1, ARGLU1, ARHGAP1, ARHGAP10, ARHGAP12, ARHGAP15, ARHGAP17, ARHGAP18, ARHGAP21, ARHGAP22, ARHGAP25, ARHGAP26, ARHGAP30, ARHGAP35, ARHGAP4, ARHGAP42, ARHGAP45, ARHGAP9,
ARHGDIB, ARHGEF1, ARHGEF10L, ARHGEF18, ARHGEF2, ARHGEF3, ARHGEF4, ARHGEF6, ARID1A, ARID4B, ARID5A, ARID5B, ARIH1, ARIH2, ARK2C, ARK2N, ARL13A, ARL14EP, ARL2BP, ARL3, ARL4C, ARL5A, ARL6IP1, ARL6IP4, ARL6IP5,
ARL8B, ARMC1, ARMC5, ARMC8, ARMCX3, ARMCX6, ARMH3, ARPC1A, ARPC2, ARPC3, ARPC4, ARPC5, ARPP19, ARRB2, ARRDC1, ARRDC1-AS1, ARRDC2, ARSG, ARSK, ARTN, ARV1, ARVCF, AS3MT, ASAH1, ASAP1,
ASAP2, ASAP3, ASB8, ASCC2, ASF1A, ASH2L, ASIC2, ASIC4, ASL, ASMTL, ASNS, ASNSD1, ASPH, ASXL1, ASXL2, ATAD1, ATAD2B, ATF1, ATF2, ATF4, ATF7IP2, ATG12, ATG13, ATG2A, ATG3,
ATG4D, ATG5, ATG9A, ATIC, ATM, ATMIN, ATOH8, ATOSA, ATOX1, ATP11B, ATP13A1, ATP13A2, ATP13A3, ATP13A4, ATP1A1-AS1, ATP1B3, ATP2A2, ATP2A3, ATP2B1, ATP2B4, ATP5F1A, ATP5F1B, ATP5F1C, ATP5F1D, ATP5F1E,
ATP5IF1, ATP5MC2, ATP5MC3, ATP5MF, ATP5MG, ATP5MJ, ATP5MK, ATP5PB, ATP5PD, ATP5PF, ATP5PO, ATP6AP1, ATP6AP2, ATP6V0B, ATP6V0C, ATP6V0D1, ATP6V0E1, ATP6V0E2, ATP6V1A, ATP6V1B2, ATP6V1D, ATP6V1F, ATP6V1G1, ATP6V1H, ATP8A1,
ATP8A2, ATP8B4, ATPAF1, ATR, ATRAID, ATRNL1, ATRX, ATXN1, ATXN10, ATXN2L, ATXN7, AUP1, AUTS2, AWAT1, AZGP1, AZIN1, B2M, B3GALT4, B3GAT2, B3GLCT, B3GNT4, B4GALT1, B4GALT4, B4GALT5, BABAM1,
BACH2, BAG1, BAG5, BAG6, BAHD1, BANF1, BAP1, BATF, BAZ1A, BAZ1B, BAZ2A, BBC3, BBLN, BBS1, BBS2, BBX, BCAP31, BCAS2, BCAT2, BCKDHA, BCL11B, BCL2, BCL2L1, BCL2L13, BCL7B,
BCL7C, BCLAF1, BCOR, BCR, BCS1L, BDH2, BECN1, BEND5, BEX3, BEX4, BFAR, BHLHE40, BICD2, BICRA, BICRAL, BIN1, BIN2, BIRC2, BIRC3, BIRC6, BIVM, BLCAP, BLMH, BLOC1S1, BLOC1S6,
BLTP1, BLTP2, BLTP3B, BMAL1, BMI1, BMP6, BMS1, BNC2, BNIP2, BNIP3L, BOD1L1, BOK, BORCS6, BPTF, BRD2, BRD3, BRD4, BRD7, BRD8, BRD9, BRI3, BRMS1L, BROX, BRPF1, BRWD3,
BSDC1, BSG, BST2, BTAF1, BTBD1, BTBD16, BTBD2, BTBD6, BTF3L4, BTG1, BTG2, BTN2A2, BTN3A1, BTN3A2, BTN3A3, BUB3, BUD23, BUD31, BZW1, BZW2, C11orf21, C11ORF48, C11orf58, C11orf68, C12orf57,
C12orf76, C14orf119, C14orf39, C15orf61, C16orf78, C19orf12, C19orf53, C1D, C1orf122, C1orf174, C1orf198, C1orf35, C1orf52, C1orf56, C1orf87, C1QBP, C1QTNF6, C22orf39, C2CD2L, C2CD5, C2orf42, C2orf69, C3orf18, C5orf15, C5orf22,
C5orf24, C6orf62, C8orf33, C9orf78, C9orf85, CA14, CAB39, CABIN1, CACNA2D2, CACYBP, CAGE1, CALCOCO1, CALCOCO2, CALM1, CALM2, CALM3, CALR, CAMK2G, CAMK2N2, CAMLG, CAMTA1, CAND1, CANT1, CANX, CAP1,
CAPN1, CAPN12, CAPN15, CAPN2, CAPN7, CAPNS1, CAPRIN1, CAPRIN2, CAPS2, CAPZA1, CAPZA2, CAPZB, CARD14, CARHSP1, CARM1, CARMIL2, CARMIL3, CARS1, CARS2, CASC3, CASD1, CASK, CASP1, CASP3, CASP4,
CASP6, CASP8, CASP9, CAST, CASZ1, CAT, CBFB, CBLB, CBR1, CBR4, CBX1, CBX2, CBX3, CBX5, CBX6, CBX7, CCAR1, CCAR2, CCDC110, CCDC117, CCDC12, CCDC120, CCDC125, CCDC14, CCDC148,
CCDC154, CCDC157, CCDC174, CCDC18, CCDC186, CCDC22, CCDC25, CCDC28A, CCDC59, CCDC62, CCDC69, CCDC71, CCDC73, CCDC8, CCDC83, CCDC85A, CCDC85B, CCDC88B, CCDC9, CCDC90B, CCDC91, CCDC92, CCDC93, CCER1, CCL27,
CCL4, CCL5, CCM2, CCNB1IP1, CCNC, CCND2, CCND3, CCNDBP1, CCNG1, CCNH, CCNI, CCNL1, CCNL2, CCNP, CCNQ, CCNT2, CCNY, CCR2, CCR5, CCR7, CCS, CCSER2, CCT2, CCT3, CCT4,
CCT5, CCT6A, CCT7, CCT8, CD109, CD151, CD160, CD164, CD2, CD247, CD27, CD28, CD2AP, CD2BP2, CD300A, CD302, CD320, CD37, CD3D, CD3E, CD3G, CD44, CD46, CD47, CD48,
CD52, CD53, CD55, CD6, CD63, CD69, CD7, CD72, CD74, CD81, CD83, CD8A, CD8B, CD96, CD99, CD99L2, CDAN1, CDC123, CDC14B, CDC16, CDC20, CDC23, CDC25B, CDC37, CDC40,
CDC42, CDC42BPA, CDC42EP3, CDC42SE2, CDC50A, CDHR3, CDIPT, CDK10, CDK11A, CDK12, CDK13, CDK17, CDK2AP2, CDK4, CDK5RAP1, CDK5RAP3, CDK8, CDK9, CDKN1A, CDKN1B, CDKN2AIP, CDR2, CDRT15, CDRT4, CDS2,
CDT1, CDV3, CDYL, CEACAM19, CEBPB, CEBPD, CEBPZ, CELF1, CELF2, CELF3, CELF4, CENPB, CENPBD1P, CENPC, CENPH, CENPK, CENPL, CENPS-CORT, CEP104, CEP128, CEP19, CEP20, CEP350, CEP57, CEP68,
CEP85L, CEPT1, CERK, CERKL, CERS6, CES2, CETN3, CFAP20, CFAP206, CFAP298, CFAP300, CFAP36, CFAP410, CFAP43, CFAP45, CFAP53, CFAP58, CFAP97D1, CFB, CFDP1, CFLAR, CGAS, CGGBP1, CGRRF1, CHAC2,
CHCHD3, CHCHD7, CHCT1, CHD1, CHD1L, CHD3, CHD4, CHD6, CHD8, CHD9, CHERP, CHFR, CHIC2, CHID1, CHLSN, CHMP1A, CHMP2B, CHMP3, CHMP4A, CHMP4B, CHMP5, CHMP7, CHORDC1, CHP1, CHPF,
CHPF2, CHPT1, CHRDL1, CHRNB2, CHST12, CHST2, CHST9, CHSY1, CHTOP, CHUK, CHURC1-FNTB, CIAO2A, CIAO2B, CIAPIN1, CIC, CIDEB, CIMIP2A, CIMIP2C, CIRBP, CIRSR, CISD1, CITED2, CIZ1, CKAP4, CKAP5,
CKLF, CKS2, CLASP1, CLASP2, CLASRP, CLCN3, CLCN7, CLDN15, CLDND1, CLEC18C, CLEC2B, CLEC2D, CLEC4F, CLIC1, CLINT1, CLK1, CLK2, CLK3, CLK4, CLNK, CLNS1A, CLPP, CLPX, CLSTN1, CLTA,
CLTC, CLTRN, CLUH, CMAS, CMC2, CMC4, CMPK1, CMPK2, CMSS1, CMTM3, CMTM6, CMTM7, CMTR1, CNBP, CNDP2, CNGB3, CNIH1, CNIH4, CNNM3, CNOT1, CNOT2, CNOT7, CNOT8, CNOT9, CNP,
CNPPD1, CNPY2, CNPY3, CNPY4, CNST, CNTN4, CNTNAP1, CNTRL, COA4, COASY, COG1, COG2, COG4, COG5, COG6, COG8, COL11A2, COL16A1, COL18A1, COL24A1, COL27A1, COL28A1, COL6A2, COLGALT1, COMMD2,
COMMD3, COMMD4, COMMD7, COMMD8, COPA, COPB1, COPB2, COPE, COPG1, COPRS, COPS2, COPS3, COPS4, COPS5, COPS6, COPS7A, COPS7B, COPS8, COPS9, COPZ1, COQ5, COQ8A, COQ8B, COQ9, CORO1A,
CORO7-PAM16, COTL1, COX11, COX14, COX17, COX20, COX4I1, COX5A, COX5B, COX6A1, COX6B1, COX6C, COX7A2, COX7A2L, COX7B, COX7C, COX8A, COXFA4, CPAP, CPNE1, CPNE3, CPSF2, CPSF6, CPSF7, CPT1A,
CPT1B, CPTP, CPXM1, CRACDL, CRAT, CRB3, CRBN, CRCP, CREB1, CREB3L2, CREB3L3, CREBBP, CREBL2, CREBRF, CREBZF, CREG1, CRELD2, CRIP1, CRLF3, CROT, CRTAC1, CRTAM, CRTC3, CRY1, CRY2,
CRYBG3, CRYZL1, CS, CSDE1, CSE1L, CSGALNACT2, CSK, CSMD3, CSNK1A1, CSNK1D, CSNK1E, CSNK1G2, CSNK2B, CSPP1, CSRNP1, CSRP1, CST7, CSTB, CSTF2, CSTF3, CSTPP1, CTBP1, CTBP2, CTC1, CTCF,
CTDNEP1, CTDSP1, CTDSP2, CTDSPL2, CTNNB1, CTNNBL1, CTR9, CTSB, CTSC, CTSD, CTSF, CTSL, CTSS, CUBN, CUEDC2, CUL1, CUL3, CUL4A, CUL4B, CUL5, CUL9, CUTA, CUX1, CWC22, CX3CR1,
CXCR4, CXXC1, CYB561D1, CYB5R1, CYB5R3, CYB5R4, CYBA, CYBC1, CYC1, CYCS, CYFIP2, CYGB, CYLD, CYP2A7, CYP4F12, CYP51A1, CYRIB, CYSLTR2, CYSTM1, CYTH1, CYTH2, CYTH4, CYTIP, CZIB, DAB1,
DAD1, DAG1, DALRD3, DAP3, DAPK3, DARS1, DAW1, DAXX, DAZAP1, DAZAP2, DBP, DCAF11, DCAF4L1, DCAF5, DCAF6, DCAF7, DCAF8, DCBLD1, DCDC2, DCK, DCLK3, DCLRE1C, DCP2, DCPH1, DCPS,
DCTD, DCTN1, DCTN2, DCTN3, DCTN5, DCTN6, DCXR, DDAH2, DDB1, DDB2, DDHD1, DDHD2, DDIT3, DDIT4, DDOST, DDRGK1, DDX1, DDX11, DDX17, DDX18, DDX19A, DDX19B, DDX21, DDX23, DDX24,
DDX27, DDX39A, DDX3X, DDX3Y, DDX41, DDX42, DDX46, DDX47, DDX49, DDX5, DDX50, DDX53, DDX54, DDX55, DDX56, DDX60L, DECR1, DECR2, DEDD2, DEF6, DEGS1, DEK, DELE1, DENND10, DENND1B,
DENND2D, DENND4B, DENND4C, DENND5A, DENR, DERL1, DERL2, DEUP1, DFFA, DFFB, DGAT2L6, DGCR2, DGCR6, DGCR8, DGKA, DGKD, DGKE, DGKZ, DGLUCY, DGUOK, DHFR, DHRS1, DHRS3, DHRS4, DHRS7,
DHRSX, DHX15, DHX16, DHX29, DHX30, DHX32, DHX36, DHX38, DHX40, DHX9, DIAPH1, DICER1, DIDO1, DIRC1, DKC1, DLD, DLG1, DLST, DMGDH, DMKN, DMRT2, DMRTB1, DMTN, DMWD, DNAAF5,
DNAH17, DNAI3, DNAJA1, DNAJA2, DNAJA3, DNAJB1, DNAJB14, DNAJB6, DNAJB9, DNAJC1, DNAJC13, DNAJC2, DNAJC24, DNAJC25, DNAJC4, DNAJC7, DNAJC8, DNASE1, DNM1, DNM1L, DNMBP, DNMT1, DNTTIP1, DNTTIP2, DOCK10,
DOCK11, DOCK2, DOCK3, DOCK7, DOCK9, DOHH, DOK1, DOK2, DPEP2, DPH1, DPM1, DPM3, DPP10, DPP4, DPP7, DPP8, DPP9, DPY19L4, DPY30, DPYD, DPYSL2, DR1, DRAM2, DRAP1, DRC1,
DRC2, DRC4, DRG1, DRG2, DSEL, DSPP, DSTN, DTD2, DTNBP1, DTX4, DUOX2, DUS1L, DUSP1, DUSP11, DUSP12, DUSP14, DUSP2, DUSP22, DUSP26, DUSP7, DUT, DVL1, DXO, DYDC1, DYDC2,
DYNC1H1, DYNC1I2, DYNC1LI2, DYNC2I2, DYNLL1, DYNLRB1, DYNLT1, DYNLT2, DYNLT3, DYRK1A, DYRK2, E2F3, E4F1, E7EQL1, EAF1, EAPP, EBAG9, EBP, ECE1, ECH1, ECHS1, ECI2, ECM2, ECPAS, ECSIT,
EDC4, EDEM1, EDEM2, EDF1, EDIL3, EDRF1, EED, EEF1B2, EEF1D, EEF1E1, EEF2, EEIG1, EFCAB13, EFCAB14, EFHD2, EFR3A, EFTUD2, EGFL8, EGFLAM, EHBP1L1, EHD1, EHD4, EHMT2, EI24, EIF1,
EIF1AX, EIF1B, EIF2AK1, EIF2AK2, EIF2AK3, EIF2AK4, EIF2B1, EIF2B2, EIF2B5, EIF2D, EIF2S1, EIF2S2, EIF2S3B, EIF3A, EIF3B, EIF3CL, EIF3D, EIF3E, EIF3F, EIF3G, EIF3H, EIF3I, EIF3K, EIF3L, EIF3M,
EIF4A1, EIF4A2, EIF4A3, EIF4B, EIF4E, EIF4E2, EIF4EBP2, EIF4ENIF1, EIF4G1, EIF4G2, EIF4H, EIF5, EIF5A, EIF5B, EIF6, ELAC2, ELAVL1, ELAVL3, ELF1, ELF2, ELF4, ELK3, ELMO1, ELMO2, ELMOD2,
ELOB, ELOC, ELOF1, ELOVL5, ELP1, ELP3, EMC2, EMC3, EMC7, EMD, EME2, EML2, EML4, EML6, EMP3, ENGASE, ENO1, ENO2, ENOPH1, ENOSF1, ENPP4, ENSA, ENTPD4, ENTPD6, ENTR1,
ENTREP3, ENY2, EOLA1, EOMES, EP300, EP400, EPB41L5, EPHB3, EPHB4, EPM2AIP1, EPRS1, EPS15, ERAP1, ERAP2, ERBIN, ERCC1, ERCC3, ERCC5, ERF, ERGIC1, ERGIC2, ERGIC3, ERH, ERI1, ERLEC1,
ERMARD, ERP29, ERP44, ERV3-1, ESCO2, ESD, ESF1, ESPN, ESR2, ESRRA, ESYT1, ESYT2, ETFA, ETFB, ETFRF1, ETHE1, ETS1, ETV3, ETV7, EVA1A, EVI2A, EVI2B, EVL, EVPL, EWSR1,
EXOC1, EXOC3, EXOC3L2, EXOC4, EXOC7, EXOSC10, EXOSC3, EXOSC7, EXOSC8, EXOSC9, EZH1, EZR, F3, F8A1, F8A2, FAAP20, FADS2, FAF2, FAH, FAHD2B, FAM107B, FAM111A, FAM111B, FAM117A, FAM120A,
FAM133A, FAM13B, FAM149B1, FAM153B, FAM156A, FAM162B, FAM171A1, FAM174A, FAM174C, FAM184A, FAM193A, FAM193B, FAM20B, FAM222B, FAM229B, FAM32A, FAM3C, FAM3D, FAM50A, FAM53B, FAM53C, FAM78A, FAM81B, FAM89B, FAM8A1,
FANK1, FARSA, FARSB, FAS, FASTK, FASTKD1, FAT4, FAU, FBH1, FBL, FBRS, FBXL12, FBXL14, FBXL3, FBXL5, FBXL7, FBXO21, FBXO34, FBXO41, FBXO7, FBXO8, FBXO9, FBXW11, FBXW2, FBXW4,
FBXW7, FBXW8, FBXW9, FCF1, FCGBP, FCGRT, FCMR, FDFT1, FDPS, FDX1, FEM1C, FERD3L, FERMT3, FEZ2, FGD1, FGD3, FGFR1OP2, FGR, FHIT, FIBP, FIP1L1, FKBP11, FKBP15, FKBP1A, FKBP1C,
FKBP2, FKBP3, FKBP4, FKBP5, FLI1, FLII, FLNA, FLNB, FLOT2, FLT3LG, FLYWCH2, FMN1, FMNL1, FMOD, FMR1, FNBP1, FNBP1L, FNBP4, FNIP1, FNTA, FOLR1, FOS, FOXA3, FOXJ1, FOXJ2,
FOXJ3, FOXN3, FOXO1, FOXO3, FOXO4, FOXP1, FPGS, FRA10AC1, FRAT1, FRG1, FRMD5, FRYL, FSCB, FSCN1, FSD1L, FSTL5, FTH1, FTO, FTSJ1, FUBP1, FUBP3, FUNDC1, FURIN, FUS, FUT3,
FUT7, FUZ, FXR1, FXR2, FYB1, FYCO1, FYN, FYRD1, G3BP1, G3BP2, G6PD, GAB3, GAB4, GABARAP, GABARAPL2, GABARAPL3, GABPB1, GABPB2, GADD45A, GADD45B, GADD45GIP1, GAK, GALC, GALNT1, GALNT10,
GALNT11, GALNT2, GALNT7, GALNTL5, GALNTL6, GALT, GANAB, GANC, GAPDH, GAPVD1, GAR1, GAREM2, GARRE1, GARS1, GAS2, GATA3, GATAD1, GATAD2A, GATAD2B, GATD3, GBA2, GBP1, GBP4, GBP5, GBP7,
GCC2, GCH1, GCLM, GCN1, GCOM1, GCSH, GDE1, GDF11, GDI1, GDI2, GDPD1, GDPD2, GEMIN5, GET3, GET4, GFER, GFOD1, GFUS, GGA1, GGA3, GGACT, GGCT, GGNBP2, GGPS1, GH2,
GHITM, GID8, GIGYF2, GIMAP2, GIMAP4, GIMAP5, GIMAP6, GIMAP7, GIN1, GINM1, GINS2, GIPC1, GIT1, GIT2, GKAP1, GLB1, GLDN, GLG1, GLI3, GLIPR1, GLMP, GLO1, GLOD4, GLRX, GLRX2,
GLRX5, GLS, GLS2, GLT8D1, GLUD2, GLUL, GMCL1, GMEB2, GMFB, GMFG, GMIP, GMPPA, GMPS, GNA14, GNAI2, GNAI3, GNAQ, GNB1, GNB5, GNE, GNG5, GNG5B, GNL1, GNL2, GNL3,
GNLY, GNPAT, GNPDA1, GNPTAB, GNPTG, GNS, GOLGA3, GOLGA4, GOLGA5, GOLGA7, GOLGA8A, GOLGA8B, GOLGB1, GOLM2, GOLPH3, GON7, GORASP2, GOSR1, GOT1, GOT2, GPAT4, GPATCH1, GPATCH8, GPBP1, GPBP1L1,
GPC5, GPD1L, GPHRA, GPI, GPN1, GPR153, GPR171, GPR18, GPR183, GPR65, GPRASP1, GPS1, GPX1, GPX3, GPX4, GPX7, GRAMD1A, GRAMD2A, GRAP2, GRB2, GRB7, GRHPR, GRINA, GRIPAP1, GRK2,
GRK5, GRK6, GRM4, GRN, GRPEL2, GRSF1, GRTP1, GSAP, GSDMB, GSDMD, GSE1, GSK3A, GSPT1, GSS, GSTK1, GSTM3, GSTO1, GSTP1, GSTZ1, GTF2A2, GTF2B, GTF2E1, GTF2E2, GTF2F1, GTF2H2,
GTF2H2C, GTF2H5, GTF2I, GTF3C1, GTF3C2, GTF3C3, GTPBP4, GTPBP8, GUCA2A, GUCD1, GUK1, GUSB, GYG1, GYPC, GZMA, GZMB, GZMH, GZMK, GZMM, H1-10, H1-8, H2AC11, H2AC21, H2AC25, H2AX,
H2AZ1, H2AZ2, H2BC21, H2BC26, H2BC8, H2BW2, H3-3A, H3-3B, H3-5, H3BLX2, H3C4, H4C3, HACD2, HADH, HADHA, HADHB, HAGH, HAGHL, HARS2, HAT1, HAUS3, HAX1, HCFC1, HCFC1R1, HCLS1,
HDAC1, HDAC2, HDAC3, HDAC6, HDAC7, HDAC8, HDDC2, HDGFL1, HDHD5, HDLBP, HEATR1, HEATR5A, HEATR5B, HEBP2, HECA, HECTD1, HECTD4, HELQ, HELZ, HEMGN, HEMK1, HERC1, HERC2, HERC4, HERPUD1,
HERPUD2, HEXA, HEXB, HEXIM1, HGS, HGSNAT, HIF1A, HIGD1A, HINT1, HIPK1, HIVEP2, HK1, HLA-DMA, HLA-DMB, HLA-DPB1, HLA-DQA2, HLA-DRA, HLA-E, HLA-F, HLCS, HLTF, HMBOX1, HMCES, HMG20A, HMGA1,
HMGB2, HMGCL, HMGN1, HMGN3, HMGN4, HMOX2, HNRNPA0, HNRNPA1, HNRNPA2B1, HNRNPA3, HNRNPAB, HNRNPC, HNRNPD, HNRNPDL, HNRNPF, HNRNPH1, HNRNPH2, HNRNPH3, HNRNPK, HNRNPL, HNRNPM, HNRNPR, HNRNPU, HNRNPUL1, HNRNPUL2,
HOPX, HOXB2, HOXC13, HP1BP3, HPCAL1, HPF1, HPRT1, HPS5, HPS6, HRAS, HRNR, HS6ST2, HSBP1, HSD17B11, HSD17B12, HSD17B4, HSF2, HSF4, HSP90AA1, HSP90AB1, HSP90B1, HSPA12B, HSPA14, HSPA1A, HSPA1B,
HSPA4, HSPA5, HSPA8, HSPA9, HSPB1, HSPB6, HSPBAP1, HSPBP1, HSPD1, HSPE1, HSPH1, HTATIP2, HTATSF1, HTR6, HTT, HUWE1, HYOU1, IARS1, IARS2, IBTK, ICAM1, ICAM2, ICAM3, ICE1, ICE2,
ID2, IDH1, IDH2, IDH3B, IDS, IER2, IER3IP1, IER5, IFFO1, IFI16, IFI30, IFI35, IFIH1, IFITM1, IFNAR2, IFNGR1, IFNGR2, IFNK, IFRD1, IFT80, IGBP1, IGF2R, IGFLR1, IGSF5, IGSF9,
IK, IKBKB, IKZF1, IKZF5, IL10RA, IL10RB, IL16, IL17RA, IL17RE, IL18BP, IL18R1, IL18RAP, IL22RA2, IL2RB, IL2RG, IL32, IL4I1, IL6ST, IL7R, ILF3, ILK, ILKAP, ILRUN, IMMP2L, IMMT,
IMP3, IMP4, IMPA1, IMPDH1, INF2, ING3, ING4, INKA1, INO80B, INPP1, INPP4A, INPP5A, INPP5D, INPP5E, INPPL1, INSIG1, INSM2, INTS10, INTS12, INTS13, INTS3, INTS8, IP6K1, IP6K2, IPCEF1,
IPO4, IPO5, IPO7, IPO9, IQCC, IQGAP1, IQGAP2, IQGAP3, IQSEC1, IRAG2, IRAK1, IRAK1BP1, IRAK4, IRF1, IRF2, IRF2BP1, IRF3, IRF7, IRGQ, IRS2, IRX3, ISCA1, ISCA2, ISCU, ISG15,
ISG20, ISG20L2, ISL2, ISY1, ITGA4, ITGA5, ITGA6, ITGA9, ITGAE, ITGAL, ITGAM, ITGAV, ITGB1, ITGB2, ITGB3BP, ITGB7, ITIH5, ITK, ITM2A, ITM2B, ITM2C, ITPA, ITPK1, ITPKB, ITPR3,
ITPRID2, ITPRIP, IVNS1ABP, IWS1, JADE1, JADE2, JAK1, JAML, JCAD, JCHAIN, JMJD1C, JMJD6, JMJD7, JOSD1, JPT1, JSRP1, JTB, JUNB, JUND, KANSL1L, KANSL2, KARS1, KAT2A, KAT2B, KAT6A,
KAT6B, KAT8, KATNA1, KATNIP, KBTBD2, KCMF1, KCNAB2, KCNG4, KCNH3, KCNH6, KCNK7, KCNN4, KCNS1, KCNT2, KCTD1, KCTD7, KDELR2, KDM1B, KDM2A, KDM3A, KDM3B, KDM4A, KDM4B, KDM4C, KDM5A,
KDM5C, KDM5D, KDM6A, KDM7A, KEAP1, KGD4, KHDC4, KHDRBS1, KHDRBS2, KHNYN, KHSRP, KIAA0232, KIAA0319L, KIAA0930, KIAA1143, KIAA1191, KIAA1586, KIAA1958, KIDINS220, KIF13A, KIF13B, KIF1C, KIF21A, KIF21B, KIF23,
KIF27, KIF2A, KIF3B, KIF5B, KIFBP, KIFC3, KIRREL2, KLC1, KLF13, KLF14, KLF16, KLF2, KLF6, KLHDC2, KLHDC3, KLHDC4, KLHL2, KLHL28, KLHL3, KLHL38, KLHL9, KLK1, KLK9, KLRB1, KLRC2,
KLRC3, KLRD1, KLRF1, KLRG1, KLRK1, KM-PA-2, KMT2A, KMT2E, KMT5B, KMT5C, KPNA2, KPNA3, KPNA6, KPNB1, KRABD4, KRAS, KRR1, KRT10, KRTAP3-2, KRTAP4-2, KTN1, KYAT3, L1CAM, LACTB, LAIR1,
LAMA1, LAMB4, LAMP1, LAMTOR1, LAMTOR3, LAMTOR5, LANCL1, LAP3, LAPTM4A, LAPTM5, LARP1, LARP1B, LARP4, LARP4B, LARP7, LARS1, LAS1L, LASP1, LAX1, LBH, LBR, LBX2, LCK, LCLAT1, LCMT1,
LCN8, LCP1, LCP2, LDB2, LDHA, LDLRAP1, LEF1, LEMD2, LEMD3, LENG1, LENG8, LEPROT, LEPROTL1, LETMD1, LGALS1, LGALS3, LGALS3BP, LGALS8, LHX8, LILRA4, LIME1, LIMS1, LIMS2, LIMS4, LIN28B,
LIN54, LIN7C, LINS1, LIPA, LIPE, LIPI, LIPJ, LIPM, LIPT1, LITAF, LLGL2, LMAN2, LMBR1L, LMBRD1, LMF2, LMNA, LMNTD1, LMOD3, LMTK1, LMTK3, LOC101060037, LONP1, LONP2, LPAR2, LPAR6,
LPCAT1, LPCAT4, LPGAT1, LPIN1, LPIN2, LPXN, LRCH4, LRIF1, LRIG1, LRP1, LRP10, LRP11, LRPAP1, LRPPRC, LRR1, LRRC37A2, LRRC37A3, LRRC39, LRRC40, LRRC47, LRRC4C, LRRC58, LRRC59, LRRC7, LRRC8A,
LRRC8D, LRRCC1, LRRFIP1, LRRIQ1, LRRIQ3, LRRK2, LRRN3, LRSAM1, LSAMP, LSG1, LSM1, LSM12, LSM2, LSM3, LSM4, LSM5, LSM6, LSM7, LSMEM2, LSP1, LSR, LSS, LTA4H, LTAP1, LTBR,
LTN1, LUC7L2, LUC7L3, LUZP1, LY75-CD302, LY9, LYAR, LYPLA1, LYRM1, LYSMD1, LYSMD2, LYSMD4, LYST, LZIC, LZTR1, M6PR, MAB21L4, MACF1, MACROD1, MACROH2A1, MAD1L1, MADD, MAEA, MAGED1, MAGED2,
MAGEH1, MAGI3, MAGOH, MAL, MALT1, MAML1, MAN1A1, MAN1A2, MAN1B1, MAN2A1, MAN2A2, MAN2B1, MAN2B2, MAN2C1, MANBA, MANF, MAP10, MAP1LC3B, MAP1LC3B2, MAP1S, MAP2K1, MAP2K2, MAP2K3, MAP2K5, MAP3K11,
MAP3K12, MAP3K3, MAP3K4, MAP3K7, MAP4, MAP4K1, MAP4K4, MAP7D1, MAPK1, MAPK14, MAPK1IP1L, MAPK6, MAPK8IP3, MAPK9, MAPKAPK2, MAPKAPK3, MAPKBP1, MAPRE1, MAPRE2, MARCHF4, MARCHF6, MARCHF8, MARF1, MARK3, MARK4,
MARS1, MARVELD3, MAST2, MAST3, MAT2A, MAT2B, MATK, MATR3, MAX, MBD1, MBD2, MBD3, MBD4, MBL2, MBNL1, MBNL2, MBOAT7, MBP, MBTPS1, MCCC1, MCCD1, MCL1, MCM3, MCM3AP, MCM5,
MCM6, MCM7, MCTP1, MCTS1, MCUB, MCUR1, MDC1, MDFIC, MDH1, MDH2, ME2, MEA1, MEAF6, MECP2, MED1, MED10, MED13, MED13L, MED15, MED16, MED17, MED23, MED28, MED29, MED4,
MED6, MED7, MEN1, MEPCE, MEST, METAP1, METAP2, METTL14, METTL15, METTL18, METTL21A, METTL26, METTL3, METTL4, METTL5, METTL9, MEX3C, MFAP1, MFF, MFGE8, MFN1, MFN2, MFNG, MFRP, MFSD1,
MFSD2A, MGA, MGAT1, MGAT2, MGAT4A, MGAT4B, MGRN1, MGST3, MIB1, MICAL1, MICB, MICOS13, MICU1, MICU2, MID1IP1, MIDN, MIEN1, MIF, MIGA2, MIIP, MIMS2, MIPOL1, MIS12, MIS18BP1, MISO1,
MISP, MITF, MKNK1, MKNK2, MKRN1, MKRN2, MLEC, MLF2, MLH1, MLKL, MLX, MLXIP, MMADHC, MMD, MMGT1, MMP19, MMP25, MMS19, MND1, MNMIP1, MNT, MOAP1, MOB1A, MOB3B, MOB4,
MON1A, MON1B, MON2, MORC2, MORC3, MORF4L1, MORF4L2, MOSPD3, MPC1, MPC2, MPHOSPH10, MPHOSPH6, MPHOSPH8, MPHOSPH9, MPP1, MPPED1, MPV17, MPV17L2, MRC2, MREG, MRFAP1, MRFAP1L1, MRM2, MRNIP, MROH2B,
MRPL11, MRPL12, MRPL14, MRPL18, MRPL2, MRPL20, MRPL22, MRPL23, MRPL24, MRPL28, MRPL3, MRPL33, MRPL37, MRPL40, MRPL41, MRPL42, MRPL45, MRPL47, MRPL48, MRPL50, MRPL52, MRPL53, MRPL57, MRPL9, MRPS10,
MRPS11, MRPS14, MRPS18B, MRPS23, MRPS25, MRPS26, MRPS27, MRPS28, MRPS30, MRPS31, MRPS33, MRPS34, MRPS35, MRPS5, MRPS7, MSANTD3-TMEFF1, MSH2, MSH6, MSL1, MSL3, MSN, MT-ND6, MT3, MT4, MTA1
